Organism: Homo sapiens
Source: Harmonizome dataset Reactome Pathways 2014
Set type: pathway

Genes (70):
- PSMD10 (proteasome 26S subunit, non-ATPase 10)
- PSME2 (proteasome activator subunit 2)
- PSMD7 (proteasome 26S subunit, non-ATPase 7)
- CCNA1 (cyclin A1)
- PSMD2 (proteasome 26S subunit ubiquitin receptor, non-ATPase 2)
- UBA52 (ubiquitin A-52 residue ribosomal protein fusion product 1)
- MCM6 (minichromosome maintenance complex component 6)
- ORC4 (origin recognition complex subunit 4)
- PSMA7 (proteasome 20S subunit alpha 7)
- MCM4 (minichromosome maintenance complex component 4)
- ORC5 (origin recognition complex subunit 5)
- PSMD4 (proteasome 26S subunit ubiquitin receptor, non-ATPase 4)
- PSMB8 (proteasome 20S subunit beta 8)
- PSMA5 (proteasome 20S subunit alpha 5)
- UBC (ubiquitin C)
- PSMC1 (proteasome 26S subunit, ATPase 1)
- MCM7 (minichromosome maintenance complex component 7)
- PSMA8 (proteasome 20S subunit alpha 8)
- CCNA2 (cyclin A2)
- PSMD12 (proteasome 26S subunit, non-ATPase 12)
- PSMB1 (proteasome 20S subunit beta 1)
- CDT1 (chromatin licensing and DNA replication factor 1)
- PSMB6 (proteasome 20S subunit beta 6)
- RPS27A (ribosomal protein S27a)
- ORC6 (origin recognition complex subunit 6)
- ORC1 (origin recognition complex subunit 1)
- PSME3 (proteasome activator subunit 3)
- PSMA4 (proteasome 20S subunit alpha 4)
- PSMC3 (proteasome 26S subunit, ATPase 3)
- CDK2 (cyclin dependent kinase 2)
- ORC3 (origin recognition complex subunit 3)
- PSMB2 (proteasome 20S subunit beta 2)
- PSMA6 (proteasome 20S subunit alpha 6)
- PSMB9 (proteasome 20S subunit beta 9)
- FZR1 (fizzy and cell division cycle 20 related 1)
- PSMA1 (proteasome 20S subunit alpha 1)
- PSMB5 (proteasome 20S subunit beta 5)
- PSMB3 (proteasome 20S subunit beta 3)
- CDKN1B (cyclin dependent kinase inhibitor 1B)
- PSME1 (proteasome activator subunit 1)
- PSMD9 (proteasome 26S subunit, non-ATPase 9)
- PSMB4 (proteasome 20S subunit beta 4)
- CDC6 (cell division cycle 6)
- CDKN1A (cyclin dependent kinase inhibitor 1A)
- PSMF1 (proteasome inhibitor subunit 1)
- MCM3 (minichromosome maintenance complex component 3)
- PSMD13 (proteasome 26S subunit, non-ATPase 13)
- PSMC4 (proteasome 26S subunit, ATPase 4)
- PSMD8 (proteasome 26S subunit, non-ATPase 8)
- ORC2 (origin recognition complex subunit 2)
- PSMD6 (proteasome 26S subunit, non-ATPase 6)
- PSMB11 (proteasome subunit beta 11)
- PSMD5 (proteasome 26S subunit, non-ATPase 5)
- PSMD3 (proteasome 26S subunit, non-ATPase 3)
- MCM8 (minichromosome maintenance 8 homologous recombination repair factor)
- PSMA3 (proteasome 20S subunit alpha 3)
- PSMD1 (proteasome 26S subunit, non-ATPase 1)
- PSME4 (proteasome activator subunit 4)
- PSMA2 (proteasome 20S subunit alpha 2)
- PSMD14 (proteasome 26S subunit, non-ATPase 14)
- PSMB10 (proteasome 20S subunit beta 10)
- PSMC6 (proteasome 26S subunit, ATPase 6)
- PSMC2 (proteasome 26S subunit, ATPase 2)
- UBB (ubiquitin B)
- PSMD11 (proteasome 26S subunit, non-ATPase 11)
- RB1 (RB transcriptional corepressor 1)
- MCM5 (minichromosome maintenance complex component 5)
- PSMB7 (proteasome 20S subunit beta 7)
- PSMC5 (proteasome 26S subunit, ATPase 5)
- MCM2 (minichromosome maintenance complex component 2)

Set: Orc1 removal from chromatin
Link: http://www.reactome.org/PathwayBrowser/#/R-HSA-68949
